Organism: Caenorhabditis elegans
Source: Gene Ontology annotations
Aspect: molecular function
Evidence codes: IMP mutant phenotype

Genes annotated directly (1):
- lrp-1 (Low-density lipoprotein receptor-related protein): enables, IMP PMID:9876188

Further genes annotated to more specific terms (2):
- R11G1.1 (EGF-like domain-containing protein)
- rme-2 (EGF-like domain-containing protein)

GO term: lipoprotein particle receptor activity
Combining with a lipoprotein particle and delivering the lipoprotein particle into the cell via endocytosis. A lipoprotein particle, also known as a lipoprotein, is a clathrate complex consisting of a lipid enwrapped in a protein host without covalent binding in such a way that the complex has a hydrophilic outer surface consisting of all the protein and the polar ends of any phospholipids.
Identifier: GO:0030228
Synonyms: lipoprotein receptor activity
Parent terms: is a cargo receptor activity
Child terms with annotated genes: low-density lipoprotein particle receptor activity (2)
